# PMC9528698-NIHMS1835045-supplement-Supp Table 12 5.xlsx-TTN control-Gene TTN

Organism: Homo sapiens
Source: Enrichr library Rummagene kinases
Set type: gene sets mined from supplementary tables of open-access papers
Resource: https://rummagene.com/

Genes (50):
PCDH9 XPR1 TMTC1 LTBP1 SLC52A3 ROR1 SLC6A6 TMEM236 MECOM TPO LDLRAD4 SPRY3 DOCK5 SPART TMEM71 DCBLD2 CALD1 CPNE8 RRAS2 KCNH7 PPM1E PDE3B SLC44A5 ZBTB16 INPP4B
ADGRL3 NPPB NMUR2 ATOSA LPIN1 MBOAT2 FAM161A HEPH TPM3 ARHGAP26 ITGA10 TPRG1L KLRD1 ZNF804A FOXO3 ACTA1 NEB EDNRA FKBP5 ATRNL1 ZDHHC14 PDZD2 HS6ST3 MYL1 FNDC3B

Study: PMC9528698
